Set: Cholestasis, Extrahepatic
Species: Homo sapiens
Database: Enrichr library DisGeNET
Set type: genes associated with a disease
Resource: https://www.disgenet.org

Genes (60):
ABCC2 ABCC3 ACTA2 BRCA1 BRCA2 CCN2 CD68 CDKN1A CDKN2A COL1A1 COL3A1 CRH CX3CR1 DEFB1 DEFB4A DEFB4B FOS GJB1 GJB2 HAMP HMGB1 HMGCS2 IL1B IL6 JUN
KLHL1 KRAS LGALS1 MAP3K7 MAPK1 MAPK3 MAPK8 MAPK9 MMP2 MMP9 MPO MUC2 MUC5AC MUC5B MUC6 MYD88 NR1H4 PALB2 PALLD PDGFRB PTN RELA SETD7 SLC12A9 SLC22A1
SLC22A2 SMAD4 SYCE1L TFAM TGFB1 TIMP1 TIMP2 TLR4 TNF TP53
